Organism: Homo sapiens
Source: Gene Ontology annotations
Aspect: biological process
Evidence codes: IEA electronic annotation; IMP mutant phenotype; ISS sequence or structural similarity

Genes annotated directly (6):
- ABCA13 (ATP binding cassette subfamily A member 13): involved in, ISS
- AP2M1 (adaptor related protein complex 2 subunit mu 1): involved in, IEA
- LRRK2 (leucine rich repeat kinase 2): involved in, IEA
- NLGN1 (neuroligin 1): involved in, ISS
- PPP3CC (protein phosphatase 3 catalytic subunit gamma): involved in, IEA
- TOR1A (torsin family 1 member A): involved in, IMP PMID:21102408

GO term: positive regulation of synaptic vesicle endocytosis
Any process that activates or increases the frequency, rate or extent of synaptic vesicle endocytosis.
Identifier: GO:1900244
Synonyms: up regulation of synaptic vesicle endocytosis; up-regulation of synaptic vesicle endocytosis; upregulation of synaptic vesicle endocytosis
Parent terms: is a positive regulation of endocytosis; is a regulation of synaptic vesicle endocytosis; is a positive regulation of synaptic vesicle recycling
Regulates: positively regulates synaptic vesicle endocytosis
